Disease: Marfan Syndrome Type 2
Species: Rattus norvegicus
Database: Rat Genome Database disease ontology annotations
Identifier: DOID:9004039
Synonyms: Marfan like connective tissue disorder
Parent terms: is a Marfan syndrome
Evidence codes: ISO sequence orthology

Genes annotated directly (2):
- Tgfbr2 (transforming growth factor, beta receptor 2): ISO from ClinVar PMID:12202987
- Tmpo (thymopoietin): ISO from ClinVar PMID:23861362
